Rdx
Mus musculus, miEAA, miRTarBase mature

microRNAs (5):
mmu-let-7b-5p, mmu-miR-17-5p, mmu-miR-149-5p, mmu-miR-297a-5p, mmu-miR-181a-5p
